Gene list: RMI2
Species: Homo sapiens
Database: Harmonizome dataset Pathway Commons Protein-Protein Interactions
Description: RecQ mediated genome instability 2. RMI2 is a component of the BLM (RECQL3; MIM 604610) complex, which plays a role in homologous recombination-dependent DNA repair and is essential for genome stability (Xu et al., 2008 [PubMed 18923082]).[supplied by OMIM, Nov 2008] (NCBI Entrez Gene Database, 116028)
Link: http://www.ncbi.nlm.nih.gov/gene/116028
Set type: interacting protein
Association: protein-protein associations from low-throughput or high-throughput protein-protein interaction data
Measurement: association by data aggregation

Genes (19):
- BLM (BLM RecQ like helicase)
- CENPS (centromere protein S)
- ERCC6L (ERCC excision repair 6 like DNA helicase)
- FANCM (FA complementation group M)
- KPNB1 (karyopherin subunit beta 1)
- LSM4 (LSM4 homolog, U6 small nuclear RNA and mRNA degradation associated)
- LSM5 (LSM5 homolog, U6 small nuclear RNA and mRNA degradation associated)
- NDUFAF7 (NADH:ubiquinone oxidoreductase complex assembly factor 7)
- PGAM5 (PGAM family member 5, mitochondrial serine/threonine protein phosphatase)
- PLK1 (polo like kinase 1)
- POLR1A (RNA polymerase I subunit A)
- POLR1B (RNA polymerase I subunit B)
- RIF1 (replication timing regulatory factor 1)
- RMI1 (RecQ mediated genome instability 1)
- RPA2 (replication protein A2)
- RPA3 (replication protein A3)
- SSBP1 (single stranded DNA binding protein 1)
- TOP3A (DNA topoisomerase III alpha)
- UBC (ubiquitin C)
